Phenotype: Axial hypotonia (part 1 of 2)
Species: Homo sapiens
Database: Human Phenotype Ontology gene annotations
Description: Muscular hypotonia (abnormally low muscle tone) affecting the musculature of the trunk.
Identifier: HP:0008936
Synonyms: Low muscle tone in trunk; Muscular hypotonia of the trunk; Truncal hypotonia
Parent terms: is a Hypotonia

Genes with this phenotype in their diseases (364):
- AARS1: developmental and epileptic encephalopathy, 29 (OMIM:616339, 2/3)
- ABCC8: DEND syndrome (ORPHA:79134, frequent)
- ACER3: alkaline ceramidase 3 deficiency (OMIM:617762, 2/2)
- ACSF3: Combined malonic and methylmalonic acidemia (ORPHA:289504, occasional)
- ACTL6B: developmental and epileptic encephalopathy, 76 (OMIM:618468, 11/11)
- ADAR: Aicardi-Goutières syndrome (ORPHA:51, frequent)
- ADARB1: neurodevelopmental disorder with hypotonia, microcephaly, and seizures (OMIM:618862, 1/4)
- ADCY5: dyskinesia with orofacial involvement, autosomal dominant (OMIM:606703, 1/2); Dyskinesia with Orofacial Involvement, Autosomal Recessive (OMIM:619647, 6/6); Familial dyskinesia and facial myokymia (ORPHA:324588, frequent); 1 more
- AFG2A: microcephaly-intellectual disability-sensorineural hearing loss-epilepsy-abnormal muscle tone syndrome (OMIM:616577, 3/14)
- AIMP1 (aminoacyl tRNA synthetase complex interacting multifunctional protein 1): leukodystrophy, hypomyelinating, 3 (OMIM:260600, 7/7)
- ALDH3A2: Sjögren-Larsson syndrome (ORPHA:816, very rare)
- ALG11: ALG11-CDG (ORPHA:280071, occasional)
- ALG3: ALG3-congenital disorder of glycosylation (OMIM:601110)
- ALG6: ALG6-congenital disorder of glycosylation 1C (OMIM:603147)
- AMFR: spastic paraplegia 89, autosomal recessive (OMIM:620379, 2/20)
- AMPD2: pontocerebellar hypoplasia type 9 (OMIM:615809, 2/8)
- AP3B2: developmental and epileptic encephalopathy, 48 (OMIM:617276, 12/12)
- AP3D1: Hermansky-Pudlak syndrome 10 (OMIM:617050, 1/1)
- AP4S1: hereditary spastic paraplegia 52 (OMIM:614067)
- ARFGEF1: developmental delay, impaired speech, and behavioral abnormalities, with or without seizures (OMIM:619964, 1/1)
- ARV1: developmental and epileptic encephalopathy, 38 (OMIM:617020, 1/1)
- ARX: developmental and epileptic encephalopathy, 1 (OMIM:308350)
- ASCC3: intellectual developmental disorder, autosomal recessive 81 (OMIM:620700, 5/10)
- ASH1L: intellectual developmental disorder, autosomal dominant 52 (OMIM:617796, 1/1)
- ASNS: congenital microcephaly - severe encephalopathy - progressive cerebral atrophy syndrome (OMIM:615574, 6/11)
- ASXL1: Bohring-Opitz syndrome (ORPHA:97297, frequent)
- ATAD3A (ATPase family AAA domain containing 3A): Ocular anomalies-axonal neuropathy-developmental delay syndrome (ORPHA:496790, very frequent); Harel-Yoon syndrome (OMIM:617183)
- ATG7: spinocerebellar ataxia, autosomal recessive 31 (OMIM:619422, 4/11)
- B4GALT1: B4GALT1-CDG (ORPHA:79332, frequent)
- B9D1: Joubert syndrome 27 (OMIM:617120, 1/2)
- BCS1L: mitochondrial complex III deficiency nuclear type 1 (OMIM:124000, 1/2)
- BORCS8: neurodegeneration, infantile-onset, with optic atrophy and brain abnormalities (OMIM:620987, 3/3)
- BRAT1: neurodevelopmental disorder with cerebellar atrophy and with or without seizures (OMIM:618056, 1/1); neonatal-onset encephalopathy with rigidity and seizures (OMIM:614498, 1/2)
- CACNA1C (calcium voltage-gated channel subunit alpha1 C): neurodevelopmental disorder with hypotonia, language delay, and skeletal defects with or without seizures (OMIM:620029, 1/1)
- CACNA1E: developmental and epileptic encephalopathy, 69 (OMIM:618285, 30/30)
- CACNA1G: spinocerebellar ataxia 42, early-onset, severe, with neurodevelopmental deficits (OMIM:618087, 4/4)
- CACNA2D1 (calcium voltage-gated channel auxiliary subunit alpha2delta 1): developmental and epileptic encephalopathy 110 (OMIM:620149, 2/2)
- CACNA2D2: cerebellar atrophy with seizures and variable developmental delay (OMIM:618501, 3/3)
- CAMK2A: intellectual developmental disorder, autosomal dominant 53 (OMIM:617798, 1/14)
- CAMK2B: intellectual developmental disorder, autosomal dominant 54 (OMIM:617799, 1/10)
- CAMLG: congenital disorder of glycosylation, type IIz (OMIM:620201, 1/1)
- CAMTA1 (calmodulin binding transcription activator 1): cerebellar dysfunction with variable cognitive and behavioral abnormalities (OMIM:614756, 1/3)
- CASK (calcium/calmodulin dependent serine protein kinase): X-linked intellectual disability, Najm type (ORPHA:163937, frequent); syndromic X-linked intellectual disability Najm type (OMIM:300749)
- CDH2: agenesis of corpus callosum, cardiac, ocular, and genital syndrome (OMIM:618929, 3/9)
- CDON: Midline interhemispheric variant of holoprosencephaly (ORPHA:93926, occasional); Lobar holoprosencephaly (ORPHA:93924, occasional); Alobar holoprosencephaly (ORPHA:93925, occasional); 1 more
- CEP85L: Posterior-predominant lissencephaly-broad flat pons and medulla-midline crossing defects syndrome (ORPHA:572013, very frequent)
- CERT1: intellectual disability, autosomal dominant 34 (OMIM:616351, 1/3)
- CHASERR: neurodevelopmental disorder with dysmorphic facies, absent speech and ambulation, and brain abnormalities (OMIM:621012, 1/1)
- CHMP1A: pontocerebellar hypoplasia type 8 (OMIM:614961, 1/6)
- CHP1: spastic ataxia 9, autosomal recessive (OMIM:618438, 1/2)
- CLCN6: neuronal ceroid lipofuscinosis 15 (OMIM:619173, 1/3)
- CLDN11: leukodystrophy, hypomyelinating, 22 (OMIM:619328, 1/3)
- CLP1: pontocerebellar hypoplasia type 10 (OMIM:615803, 2/2)
- COG3: congenital disorder of glycosylation, type IIbb (OMIM:620546, 2/4)
- COG4: COG4-CDG (ORPHA:263501, frequent); COG4-congenital disorder of glycosylation (OMIM:613489, 1/1)
- COQ8A: autosomal recessive ataxia due to ubiquinone deficiency (OMIM:612016, 1/2)
- CRELD1: Jeffries-Lakhani neurodevelopmental syndrome (OMIM:620771, 1/18)
- CRIPTO: Midline interhemispheric variant of holoprosencephaly (ORPHA:93926, occasional); Lobar holoprosencephaly (ORPHA:93924, occasional); Alobar holoprosencephaly (ORPHA:93925, occasional); 1 more
- CTNNB1: Intellectual disability-eye abnormalities-microcephaly-peripheral spasticity syndrome (ORPHA:404473, very frequent)
- DARS1: hypomyelination with brain stem and spinal cord involvement and leg spasticity (OMIM:615281, 8/10)
- DCX: lissencephaly type 1 due to doublecortin gene mutation (OMIM:300067)
- DDC: aromatic L-amino acid decarboxylase deficiency (OMIM:608643, 11/11)
- DDX6: intellectual developmental disorder with impaired language and dysmorphic facies (OMIM:618653, 1/4)
- DENND5A: developmental and epileptic encephalopathy, 49 (OMIM:617281)
- DHDDS: retinitis pigmentosa 59 (OMIM:613861); (OMIM:621567, 1/1)
- DHPS: neurodevelopmental disorder with seizures and speech and walking impairment (OMIM:618480, 2/5)
- DHRSX: congenital disorder of glycosylation, type 1DD (OMIM:301133, 4/4)
- DHX9: intellectual developmental disorder, autosomal dominant 75 (OMIM:620988, 7/14)
- DISP1: Midline interhemispheric variant of holoprosencephaly (ORPHA:93926, occasional); Lobar holoprosencephaly (ORPHA:93924, occasional); Alobar holoprosencephaly (ORPHA:93925, occasional); 1 more
- DLL1: Midline interhemispheric variant of holoprosencephaly (ORPHA:93926, occasional); Lobar holoprosencephaly (ORPHA:93924, occasional); Alobar holoprosencephaly (ORPHA:93925, occasional); 1 more
- DNAJC12: hyperphenylalaninemia due to DNAJC12 deficiency (OMIM:617384, 1/6)
- DNM1L: encephalopathy, lethal, due to defective mitochondrial peroxisomal fission 1 (OMIM:614388, 2/2)
- DOCK6 (dedicator of cytokinesis 6): Adams-Oliver syndrome 2 (OMIM:614219, 1/2)
- DPAGT1: DPAGT1-CDG (ORPHA:86309, occasional)
- EARS2: leukoencephalopathy-thalamus and brainstem anomalies-high lactate syndrome (OMIM:614924, 5/12)
- EBF3: hypotonia, ataxia, and delayed development syndrome (OMIM:617330, 3/10)
- EBP: MEND syndrome (OMIM:300960, 1/1)
- EEFSEC: neurodevelopmental disorder with progressive spasticity and brain abnormalities (OMIM:621102, 1/1)
- EIF2AK2: dystonia 33 (OMIM:619687, 1/12)
- EIF2S3: MEHMO syndrome (OMIM:300148, 3/7)
- ELFN1: Dursun-Ozgul neurodevelopmental syndrome (OMIM:621344, 3/3)
- ELP2: intellectual developmental disorder, autosomal recessive 58 (OMIM:617270, 2/2)
- EMC1: cerebellar atrophy, visual impairment, and psychomotor retardation; (OMIM:616875, 6/7)
- ERCC1: Cockayne syndrome type 2 (ORPHA:90322, occasional)
- ERCC6: Cockayne syndrome type 2 (ORPHA:90322, occasional); cerebrooculofacioskeletal syndrome 1 (OMIM:214150, 3/3)
- ERCC8: Cockayne syndrome type 2 (ORPHA:90322, occasional)
- EXOSC3: pontocerebellar hypoplasia type 1B (OMIM:614678)
- EXOSC9: pontocerebellar hypoplasia, type 1D (OMIM:618065, 2/3)
- EXTL3: Skeletal dysplasia-T-cell immunodeficiency-developmental delay syndrome (ORPHA:508533, occasional); immunoskeletal dysplasia with neurodevelopmental abnormalities (OMIM:617425, 3/9)
- FAR1: spastic paraparesis-cataracts-speech delay syndrome (OMIM:619338, 6/12)
- FARS2: Autosomal recessive spastic paraplegia type 77 (ORPHA:466722, occasional)
- FARSB: Rajab interstitial lung disease with brain calcifications 1 (OMIM:613658, 1/1)
- FBXO28: developmental and epileptic encephalopathy 100 (OMIM:619777, 5/9)
- FDXR: Optic atrophy-ataxia-peripheral neuropathy-global developmental delay syndrome (ORPHA:543470, occasional); multiple mitochondrial dysfunctions syndrome 9B (OMIM:620887, 1/1)
- FEM1B: neurodevelopmental disorder with behavioral, ear, and skeletal abnormalities (OMIM:621263, 1/1)
- FGF12: developmental and epileptic encephalopathy, 47 (OMIM:617166, 1/2)
- FGF8: Midline interhemispheric variant of holoprosencephaly (ORPHA:93926, occasional); Lobar holoprosencephaly (ORPHA:93924, occasional); Alobar holoprosencephaly (ORPHA:93925, occasional); 1 more
- FGFR1: Lobar holoprosencephaly (ORPHA:93924, occasional); Semilobar holoprosencephaly (ORPHA:220386, occasional)
- FOXH1: Midline interhemispheric variant of holoprosencephaly (ORPHA:93926, occasional); Lobar holoprosencephaly (ORPHA:93924, occasional); Alobar holoprosencephaly (ORPHA:93925, occasional); 1 more
- FOXP2 (forkhead box P2): 7q31 microdeletion syndrome (ORPHA:251061, occasional)
- FTH1: neurodegeneration with brain iron accumulation 9 (OMIM:620669, 1/5)
- FZR1: developmental and epileptic encephalopathy 109 (OMIM:620145, 1/1)
- GAD1: developmental and epileptic encephalopathy 89 (OMIM:619124, 5/11)
- GALC: Krabbe disease (OMIM:245200, 23/30); Late-infantile/juvenile Krabbe disease (ORPHA:206443, occasional); Infantile Krabbe disease (ORPHA:206436, frequent)
- GAS1: Midline interhemispheric variant of holoprosencephaly (ORPHA:93926, occasional); Lobar holoprosencephaly (ORPHA:93924, occasional); Alobar holoprosencephaly (ORPHA:93925, occasional); 1 more
- GCSH: multiple mitochondrial dysfunctions syndrome 7 (OMIM:620423, 1/1)
- GDI1: intellectual developmental disorder, X-linked 41 (OMIM:300849, 1/9)
- GFER: Congenital cataract-progressive muscular hypotonia-hearing loss-developmental delay syndrome (ORPHA:330054, frequent)
- GFM1: Hepatoencephalopathy due to combined oxidative phosphorylation defect type 1 (ORPHA:137681, frequent); hepatoencephalopathy due to combined oxidative phosphorylation defect type 1 (OMIM:609060)
- GFM2: Combined oxidative phosphorylation defect type 39 (ORPHA:565624, frequent)
- GJA5: chromosome 1q21.1 deletion syndrome (OMIM:612474, 1/21)
- GJA8: chromosome 1q21.1 deletion syndrome (OMIM:612474, 1/21)
- GJC2: leukodystrophy, hypomyelinating, 2 (OMIM:608804)
- GLI2: Midline interhemispheric variant of holoprosencephaly (ORPHA:93926, occasional); Lobar holoprosencephaly (ORPHA:93924, occasional); Alobar holoprosencephaly (ORPHA:93925, occasional); 1 more
- GLS: infantile cataract, skin abnormalities, glutamate excess, and impaired intellectual development (OMIM:618339, 1/1)
- GLYCTK: D-glyceric aciduria (OMIM:220120, 1/1)
- GM2A: GM2 gangliosidosis, AB variant (ORPHA:309246, very frequent); Tay-Sachs disease AB variant (OMIM:272750)
- GNB1: intellectual developmental disorder, autosomal dominant 42 (OMIM:616973, 2/13)
- GNPTAB: mucolipidosis type II (OMIM:252500, 1/7); Mucolipidosis type II (ORPHA:576, occasional)
- GOSR2: muscular dystrophy, congenital, with or without seizures (OMIM:620166, 1/1)
- GPHN: sulfite oxidase deficiency due to molybdenum cofactor deficiency type C (OMIM:615501, 1/1)
- GRIA3 (glutamate ionotropic receptor AMPA type subunit 3): X-linked intellectual disability due to GRIA3 mutations (ORPHA:364028, occasional)
- GRIK2: neurodevelopmental disorder with impaired language and ataxia and with or without seizures (OMIM:619580, 3/11)
- GRIN1: Bilateral generalized polymicrogyria (ORPHA:208447, frequent); developmental and epileptic encephalopathy 101 (OMIM:619814, 1/1)
- GRIN2A (glutamate ionotropic receptor NMDA type subunit 2A): Early-onset epileptic encephalopathy and intellectual disability due to GRIN2A mutation (ORPHA:289266, occasional)
- GRIN2B: developmental and epileptic encephalopathy, 27 (OMIM:616139, 1/2)
- GRIN2D (glutamate ionotropic receptor NMDA type subunit 2D): developmental and epileptic encephalopathy, 46 (OMIM:617162, 2/2)
- GRM1 (glutamate metabotropic receptor 1): autosomal recessive spinocerebellar ataxia 13 (OMIM:614831, 1/1)
- GRM7: neurodevelopmental disorder with seizures, hypotonia, and brain imaging abnormalities (OMIM:618922, 8/8)
- GTF3C3: neurodevelopmental disorder with dysmorphic facies, brain anomalies, and seizures (OMIM:621201, 1/1)
- GTPBP1: neurodevelopmental disorder with characteristic facial and ectodermal features and tetraparesis 1 (OMIM:620888, 3/3)
- GTPBP2: Jaberi-Elahi syndrome (OMIM:617988, 17/17)
- GUF1: developmental and epileptic encephalopathy, 40 (OMIM:617065, 2/3)
- H4C5: Tessadori-Van Haaften neurodevelopmental syndrome 3 (OMIM:619950, 2/17)
- HACE1: Spastic paraplegia-severe developmental delay-epilepsy syndrome (ORPHA:464282, frequent)
- HEXB: Sandhoff disease, infantile form (ORPHA:309155, very frequent)
- HIKESHI: leukodystrophy, hypomyelinating, 13 (OMIM:616881, 1/6)
- HK1: neurodevelopmental disorder with visual defects and brain anomalies (OMIM:618547, 1/7)
- HMBS: ENCEPHALOPATHY, PORPHYRIA-RELATED (OMIM:620704, 1/1)
- HTT: Lopes-Maciel-Rodan syndrome (OMIM:617435)
- HYCC1: leukodystrophy, hypomyelinating, 5 (OMIM:610532, 10/10)
- IER3IP1: microcephaly, epilepsy, and diabetes syndrome 1 (OMIM:614231)
- IFIH1: Aicardi-Goutieres syndrome 7 (OMIM:615846, 13/15); Aicardi-Goutières syndrome (ORPHA:51, frequent)
- INPP4A: neurodevelopmental disorder with growth impairment, quadriparesis, and poor or absent speech (OMIM:621354, 5/15)
- INSR: Donohue syndrome (ORPHA:508, occasional)
- IREB2: neurodegeneration, early-onset, with choreoathetoid movements and microcytic anemia (OMIM:618451, 1/1)
- JKAMP: neurodevelopmental disorder with seizures and impaired intellectual and language development (OMIM:621533, 1/1)
- KARS1: Early-onset progressive leukoencephalopathy-central nervous system calcification-deafness-visual impairment syndrome (ORPHA:3240, frequent)
- KAT6A: autosomal dominant intellectual disability-craniofacial anomalies-cardiac defects syndrome (OMIM:616268, 1/4)
- KCNJ11: DEND syndrome (ORPHA:79134, frequent)
- KCNMA1: Liang-Wang syndrome (OMIM:618729, 5/8)
- KCNQ2: Self-limited neonatal epilepsy (ORPHA:1949, occasional)
- KCNQ3: Self-limited neonatal epilepsy (ORPHA:1949, occasional)
- KCNT1: developmental and epileptic encephalopathy, 14 (OMIM:614959, 4/8)
- KDM6B: neurodevelopmental disorder with coarse facies and mild distal skeletal abnormalities (OMIM:618505, 1/1)
- KIDINS220: spastic paraplegia, intellectual disability, nystagmus, and obesity (OMIM:617296, 1/3)
- KIF1A: intellectual disability, autosomal dominant 9 (OMIM:614255, 1/1)
- KLHL20: neurodevelopmental disorder with early-onset seizures, facial dysmorphism, and behavioral abnormalities (OMIM:621390, 6/12)
- LGI1: developmental and epileptic encephalopathy 121 (OMIM:621475, 2/6)
- LGI3 (leucine rich repeat LGI family member 3): intellectual developmental disorder with muscle tone abnormalities and distal skeletal defects (OMIM:620007, 1/16)
- LIPT1: lipoyl transferase 1 deficiency (OMIM:616299)
- LIPT2: encephalopathy, neonatal severe, with lactic acidosis and brain abnormalities (OMIM:617668, 1/1)
- LMNB1: microcephaly 26, primary, autosomal dominant (OMIM:619179, 2/7)
- LMX1B: 9q33.3q34.11 microdeletion syndrome (ORPHA:495818, very frequent)
- LRRC32: cleft palate, proliferative retinopathy, and developmental delay (OMIM:619074, 1/3)
- LRRC7: autosomal dominant intellectual developmental disorder 77 (OMIM:621415, 1/2)
- LSM11: Aicardi-Goutières syndrome (ORPHA:51, frequent)
- LSM7: leukodystrophy and cerebellar atrophy (OMIM:621191, 1/1)
- LYRM7: mitochondrial complex III deficiency nuclear type 8 (OMIM:615838, 3/7)
- MACF1: Posterior-predominant lissencephaly-broad flat pons and medulla-midline crossing defects syndrome (ORPHA:572013, very frequent)
- MAN2B1: Alpha-mannosidosis, infantile form (ORPHA:309282, occasional)
- MBOAT7: intellectual developmental disorder, autosomal recessive 57 (OMIM:617188)
- MDGA2: developmental and epileptic encephalopathy 122 (OMIM:621608, 1/1)
- MDH1: developmental and epileptic encephalopathy, 88 (OMIM:618959)
- MECP2 (methyl-CpG binding protein 2): severe neonatal-onset encephalopathy with microcephaly (OMIM:300673); X-linked intellectual disability-psychosis-macroorchidism syndrome (OMIM:300055, 1/1); intellectual developmental disorder, X-linked, syndromic, Lubs type (OMIM:300260, 8/9)
- MED11: neurodegeneration with developmental delay, early respiratory failure, myoclonic seizures, and brain abnormalities (OMIM:620327, 3/7)
- MED16: Guillouet-Gordon syndrome (OMIM:621220, 1/1)
- MED23: intellectual developmental disorder, autosomal recessive 18, with or without epilepsy (OMIM:614249, 2/2)
- MEGF10: congenital myopathy 10B (OMIM:620249, 1/1)
- MFF: MFF-related encephalopathy due to mitochondrial and peroxisomal fission defect (ORPHA:485421, frequent)
- MICOS13: combined oxidative phosphorylation deficiency 37 (OMIM:618329, 1/2)
